Relations of Homo sapiens PRKACG in MSigDB transcription factor motif sets, through Pathway Commons

PRKACG has its expression controlled by MYOD1; NHLH1; REPIN1.